Organism: Macaca mulatta
Source: Gene Ontology annotations
Aspect: biological process
Evidence codes: IBA biological aspect of ancestor; IEA electronic annotation

Genes annotated directly (2):
- NETO1 (neuropilin and tolloid like 1): involved in, IBA; IEA
- NETO2 (neuropilin and tolloid like 2): involved in, IBA

Genes annotated directly: involved in, IEA (14):
C1QL2, C1QL3, CACNG2, CACNG3, CACNG7, CNIH3, DLG1, DLG2, DLG4, ERBB2, ERBB4, LGI1, LHFPL4, RAPSN

GO term: neurotransmitter receptor localization to postsynaptic specialization membrane
A process in which a neurotransmitter is transported to, or maintained in, a location within the membrane adjacent to a postsynaptic specialization (e.g. postsynaptic density).
Identifier: GO:0099645
Synonyms: neurotransmitter receptor localisation in postsynaptic specialization membrane
Parent terms: is a protein-containing complex localization; is a receptor localization to synapse; is a regulation of postsynaptic membrane neurotransmitter receptor levels; is a protein localization to postsynaptic specialization membrane
